regulation of keratinocyte differentiation
Gallus gallus, Gene Ontology annotations

Any process that modulates the frequency, rate or extent of keratinocyte differentiation.

Identifier: GO:0045616
Parent terms: is a regulation of epidermal cell differentiation
Regulates: regulates keratinocyte differentiation
Child terms with annotated genes: negative regulation of keratinocyte differentiation (3); positive regulation of keratinocyte differentiation (12)
Aspect: biological process
Evidence codes: IEA electronic annotation

Genes annotated directly (2):
- OVOL3 (ovo like zinc finger 3): involved in, IEA
- ROCK2 (Rho associated coiled-coil containing protein kinase 2): involved in, IEA

Further genes annotated to more specific terms (15):
- COPS3 (COP9 signalosome subunit 3)
- DSP (desmoplakin)
- ETV4 (ETS variant 4)
- EXTL3 (exostosin like glycosyltransferase 3)
- MACROH2A2 (macroH2A.2 histone)
- MED1 (mediator complex subunit 1)
- NCOA3 (nuclear receptor coactivator 3)
- NME2 (NME/NM23 nucleoside diphosphate kinase 2)
- NUMA1 (nuclear mitotic apparatus protein 1)
- PKP1 (plakophilin 1)
- PRKCH (protein kinase C eta)
- SFN (stratifin)
- SHOC2 (SHOC2, leucine rich repeat scaffold protein)
- SRSF6 (serine and arginine rich splicing factor 6)
- VDR (vitamin D (1,25- dihydroxyvitamin D3) receptor)
